Organism: Homo sapiens
Source: Harmonizome dataset GO Biological Process Annotations
Set type: biological process
Association: gene-biological process associations from curated gene annotations
Measurement: association by literature curation

Genes (13):
ADIPOQ, AIF1, APEX1, IGFBP3, IGFBP5, ILK, LRP1, NDRG4, PPARD, SEMA6D, SERPINE1, SLIT2, TRIB1

Set: negative regulation of smooth muscle cell migration
Any process that stops, prevents, or reduces the frequency, rate or extent of smooth muscle cell migration. (Gene Ontology, GO_0014912)
Link: http://amigo.geneontology.org/amigo/term/GO:0014912
